Organism: Homo sapiens
Source: Harmonizome dataset Guide to Pharmacology Protein Ligands of Receptors
Set type: ligand (protein)
Association: receptor-ligand (protein) associations by expert curation
Measurement: association by literature curation

Genes (3):
AGTR1 AGTR2 MAS1

Gene set: AGT
angiotensinogen (serpin peptidase inhibitor, clade A, member 8). The protein encoded by this gene, pre-angiotensinogen or angiotensinogen precursor, is expressed in the liver and is cleaved by the enzyme renin in response to lowered blood pressure. The resulting product, angiotensin I, is then cleaved by angiotensin converting enzyme (ACE) to generate the physiologically active enzyme angiotensin II. The protein is involved in maintaining blood pressure and in the pathogenesis of essential hypertension and preeclampsia. Mutations in this gene are associated with susceptibility to essential hypertension, and can cause renal tubular dysgenesis, a severe disorder of renal tubular development. Defects in this gene have also been associated with non-familial structural atrial fibrillation, and inflammatory bowel disease. [provided by RefSeq, Jul 2008] (NCBI Entrez Gene Database, 183)
Link: http://www.guidetopharmacology.org/GRAC/LigandDisplayForward?ligandId=183
